Organism: Homo sapiens
Source: Harmonizome
Gene-disease associations curated from genetic association studies

## hemochromatosis; joint diseases
disease cluster belonging to disease group hematological (Genetic Association Database)
Genes: HFE

## dermatitis herpetiformis.
Genes: TNF

## dermatitis, irritant; dermatitis, occupational;
disease cluster belonging to disease group immune (Genetic Association Database)
Genes: FLG

## borderline personality disorder
A personality disorder that involves a prolonged disturbance of personality function characterized by depth and variability of moods. (Human Disease Ontology, DOID_10930)
Genes: SLC6A4, TH, TPH1

## type 1 autoimmune hepatitis
disease cluster belonging to disease group immune (Genetic Association Database)
Genes: CTLA4, HLA-DRA, HLA-DRB1

## macular degeneration; neovascularization, pathologic
disease cluster belonging to disease group vision (Genetic Association Database)
Genes: ARMS2, HTRA1

## occupational stress
disease cluster belonging to disease group psych (Genetic Association Database)
Genes: TNF

## dementia; diseases in twins
disease cluster belonging to disease group neurological (Genetic Association Database)
Genes: APOE

## arsenic poisoning; skin diseases
disease cluster belonging to disease group unknown (Genetic Association Database)
Genes: GSTM1, GSTP1, GSTT1, MTHFR

## pregnancy complications; thrombocythemia, essential
disease cluster belonging to disease group reproduction (Genetic Association Database)
Genes: JAK2

## serum soluble e-selectin
disease cluster belonging to disease group metabolic (Genetic Association Database)
Genes: ABO

## aids-associated nephropathy; glomerulosclerosis, focal segmental; hypertension
disease cluster belonging to disease group infection (Genetic Association Database)
Genes: MYH9

## hypertension; hypotension
disease cluster belonging to disease group cardiovascular (Genetic Association Database)
Genes: CASR, KCNJ1, NR3C2, SCNN1B, SCNN1G

## pain tolerance, and opioid addiction
disease cluster belonging to disease group other (Genetic Association Database)
Genes: OPRM1

## rhinitis, vasomotor
disease cluster belonging to disease group immune (Genetic Association Database)
Genes: OR10A2

## drug oxidation
disease cluster belonging to disease group other (Genetic Association Database)
Genes: CYP2D6

## coronary stent outcome
disease cluster belonging to disease group cardiovascular (Genetic Association Database)
Genes: NOS3

## dramatically different phenotypes
disease cluster belonging to disease group other (Genetic Association Database)
Genes: HEXB

## substance dependence
A substance-related disorder that involves the continued use of alcohol or other drugs despite despite problems related to use of the substance. (Human Disease Ontology, DOID_9973)
Genes: OPRM1, PKNOX2

## gonadal dysgenesis, 46,xy
Genes: AR

## brain injuries; epilepsy, post-traumatic; seizures
disease cluster belonging to disease group neurological (Genetic Association Database)
Genes: ADORA1

## cirrhosis, alcoholic; hepatitis c
disease cluster belonging to disease group unknown (Genetic Association Database)
Genes: CD14

## intestinal diseases
Genes: PUS10

## variable myopathy
disease cluster belonging to disease group other (Genetic Association Database)
Genes: CPT2

## 5-fluorouracil-associated toxicity
disease cluster belonging to disease group metabolic (Genetic Association Database)
Genes: DPYD

## fragile x syndrome
A neurodegenerative disease that is characterized by moderate to severe mental retardation, macroorchidism, and distinct facial features, including long face, large ears, and prominent jaw, and has_material_basis_in a loss of FMR1 function. (Human Disease Ontology, DOID_14261)
Genes: AFF2, FMR1

## fluvoxamine toxicity
disease cluster belonging to disease group pharmacogenomic (Genetic Association Database)
Genes: CYP2D6, SLC6A4

## pathologic gambling
disease cluster belonging to disease group psych (Genetic Association Database)
Genes: MAOA, SLC6A4

## graft vs host disease; hematologic diseases
disease cluster belonging to disease group immune (Genetic Association Database)
Genes: HLA-A, HLA-B, IL1A, IL1B, IL1R1, MTHFR

## osteoarthritis; osteoarthritis, hip; osteoarthritis, knee
disease cluster belonging to disease group metabolic (Genetic Association Database)
Genes: FRZB, GDF5


Collection: GAD Gene-Disease Associations
